Organism: Canis lupus familiaris
Source: Gene Ontology annotations
Aspect: biological process
Evidence codes: IEA electronic annotation

Genes annotated directly (1):
- SMOX (spermine oxidase): involved in, IEA

Further genes annotated to more specific terms (2):
- SAT1 (spermidine/spermine N1-acetyltransferase 1)
- PAOX

GO term: polyamine catabolic process
The chemical reactions and pathways resulting in the breakdown of polyamines, any organic compound containing two or more amino groups.
Identifier: GO:0006598
Synonyms: polyamine breakdown; polyamine catabolism; polyamine degradation
Parent terms: is a polyamine metabolic process; is a biogenic amine catabolic process
Child terms with annotated genes: putrescine catabolic process (1); spermidine catabolic process (1); spermine catabolic process (1)
